Organism: Homo sapiens
Source: Probes & Drugs

Targets (5):
- KLK5 (kallikrein related peptidase 5): biochemical pActivity 6.0
- CTRC (chymotrypsin C): biochemical pActivity 5.92
- CTSG (cathepsin G): biochemical pActivity 7.0
- KLK7 (kallikrein related peptidase 7): biochemical pActivity 6.76
- KLK14 (kallikrein related peptidase 14): biochemical pActivity 5.96

Compound: STK296197
